microRNA set: regulation of mitochondrial depolarization (GO:0051900)
Species: Mus musculus
Database: miEAA, GO Annotations indirect mature

microRNAs (8):
mmu-miR-1264-3p, mmu-miR-205-5p, mmu-miR-24-3p, mmu-miR-3100-5p, mmu-miR-34b-5p, mmu-miR-450b-3p, mmu-miR-541-5p, mmu-miR-9-5p
